# paralyzed WBPhenotype:0000644

Organism: Caenorhabditis elegans
Source: WormEnrichr library RNAi Phenotypes WormBase 2018
Set type: genes associated with a phenotype

Genes (134):
acn-1, acs-1, act-1, act-2, act-3, act-4, act-5, ahsa-1, aip-1, alg-1, apa-2, asd-2, bec-1, bli-3, bus-8, bus-8A, C15A11.2, C39F7.1, C47E8.11, C47E8.4, ccdc-55, cdh-1, ceh-24, cfim-1, cogc-1,
cogc-4, col-35, crb-1, csnk-1, cua-1, cuti-1, czw-1, D1069.3, daf-41, dpy-10, dpy-2, duox-2, egl-18, egl-30, end-1, etr-1, F07E5.9, F09E5.11, F33H2.2, F35H10.5, F49H6.5, F53F1.2, F53G12.18, F56B3.2, F58E2.4,
glf-1, gmd-2, gnrr-6, hmgs-1, hpo-26, hsp-90, ifa-3, ifb-1, K10G9.2, let-4, let-805, lev-11, lpr-3, lrp-1, mab-31, mca-3, mlt-8, mlt-9, moc-5, mua-3, mua-6, mup-2, mup-4, nekl-3, npr-3,
nstp-3, osm-11, osr-1, pat-10, pat-2, pat-3, pat-4, pat-6, pcdr-1, pes-8, pros-1, ptc-3, ptr-4, rab-1, rab-7, rpn-11, rpt-4, sec-20, set-1, smn-1, spcs-3, srg-69, sti-1, sur-2, syd-9,
T04G9.4, T14B4.19, T19B10.2, tag-297, tln-1, toe-1, trap-4, unc-112, unc-120, unc-15, unc-22, unc-40, unc-45, unc-52, unc-54, unc-59, unc-73, unc-86, unc-87, vab-10, vha-12, vha-13, vha-15, vha-5, vps-20,
vps-32.1, vps-4, W03C9.5, wbp-4, Y1A5A.1, Y47G6A.15, Y51H7C.9, Y79H2A.3, ZK1127.5
